GO term: sphingomyelin phosphodiesterase activator activity
Species: Rattus norvegicus
Database: Gene Ontology annotations
Description: Binds to and increases the activity of the enzyme sphingomyelin phosphodiesterase.
Identifier: GO:0016230
Synonyms: neutral sphingomyelinase activator
Parent terms: is a lipase activator activity
Aspect: molecular function
Evidence codes: IMP mutant phenotype; ISO sequence orthology

Genes annotated directly (2):
- Nsmaf (neutral sphingomyelinase activation associated factor): enables, IMP PMID:12637370
- Stx4 (syntaxin 4): enables, ISO
